Plasmodium Serine hydroxymethyltransferase (Malaria SHMT)
Therapeutic Target Database, literature-reported target

Gene: Malaria SHMT
Synonyms: Serine methylase; SHMT; Glycine hydroxymethyltransferase
Class: Methyltransferase
EC number: EC 2.1.2.1
Function: Contributes to the de novo mitochondrial thymidylate biosynthesis pathway. Required to prevent uracil accumulation in mtDNA. Interconversion of serine and glycine. Associates with mitochondrial DNA.

Drugs by highest clinical status
Terminated: Mimosine (inhibitor)
